microRNA set: NONHSAG032958
Species: Homo sapiens
Database: miEAA, NPInter mature

microRNAs (3):
hsa-miR-139-3p, hsa-miR-582-3p, hsa-miR-506-3p
